Gene list: EPIDERMOLYSIS BULLOSA
Species: Homo sapiens
Database: Enrichr library ClinVar 2025
Set type: genes associated with a disease
Resource: https://www.ncbi.nlm.nih.gov/clinvar/

Genes (9):
- ITGB4 (integrin subunit beta 4)
- COL17A1 (collagen type XVII alpha 1 chain)
- ITGA6 (integrin subunit alpha 6)
- LAMA4 (laminin subunit alpha 4)
- LAMC2 (laminin subunit gamma 2)
- COL7A1 (collagen type VII alpha 1 chain)
- KRT5 (keratin 5)
- GALK1 (galactokinase 1)
- ITGA3 (integrin subunit alpha 3)
